Organism: Homo sapiens
Source: DSigDB
Evidence: approved drug, ChEMBL activity

Targets (12):
- ALDH1A1 (aldehyde dehydrogenase 1 family member A1): Potency 22387.2 nM
- TP53 (tumor protein p53): Potency 6309.6 nM
- GMNN (geminin DNA replication inhibitor): Potency 3162.3 nM
- HBB (hemoglobin subunit beta): Potency 1258.9 nM
- NR3C1 (nuclear receptor subfamily 3 group C member 1): Potency 5623.4 nM; Potency 7943.3 nM
- IDH1 (isocitrate dehydrogenase (NADP(+)) 1): Potency 1636.0 nM
- ATAD5 (ATPase family AAA domain containing 5): Potency 15785.0 nM; Potency 2818.4 nM; Potency 8196.1 nM; Potency 5600.7 nM
- THPO (thrombopoietin): Potency 3162.3 nM
- HTT (huntingtin): Potency 12589.3 nM
- RORC (RAR related orphan receptor C): Potency 3349.1 nM
- NFE2L2 (NFE2 like bZIP transcription factor 2): Potency 1883.4 nM; Potency 1368.5 nM
- SMAD3 (SMAD family member 3): Potency 11220.2 nM

Compound: 5-azacytidine
